Organism: Homo sapiens
Source: HGNC gene groups

Members (4):
- DDX39B (DExD-box helicase 39B)
- SF1 (splicing factor 1)
- U2AF1 (U2 small nuclear RNA auxiliary factor 1)
- U2AF2 (U2 small nuclear RNA auxiliary factor 2)

Further genes annotated to more specific terms (12):
- SNRPB (small nuclear ribonucleoprotein polypeptides B and B1)
- SNRPD3 (small nuclear ribonucleoprotein D3 polypeptide)
- SNRPF (small nuclear ribonucleoprotein polypeptide F)
- SNRPE (small nuclear ribonucleoprotein polypeptide E)
- SNRPG (small nuclear ribonucleoprotein polypeptide G)
- SNRPD1 (small nuclear ribonucleoprotein D1 polypeptide)
- RNU1-1 (RNA, U1 small nuclear 1)
- SNRPD2 (small nuclear ribonucleoprotein D2 polypeptide)
- SNRNP70 (small nuclear ribonucleoprotein U1 subunit 70)
- SNRPN (small nuclear ribonucleoprotein polypeptide N)
- SNRPC (small nuclear ribonucleoprotein polypeptide C)
- SNRPA (small nuclear ribonucleoprotein polypeptide A)

Gene group: Spliceosomal E complex
The assembly of the spliceosome occurs in a stepwise manner. First, U1 snRNP is bound to the 5′SS of the pre-mRNA together with various proteins generating complex E.    The SF1 encoded protein recognizes the branch point sequence (BPS) at the 3' splice site during the formation of early complex E thereby pre-bulging the BPS adenosine, thought to facilitate subsequent base-pairing of the U2 snRNA with the BPS. U2AF2 interacts with SF1 and recruits the U2 snRNP to the spliceosome.    The entry of the U2 snRNP defines the branch-point and leads to the formation of the A complex. References: PMID:22110043.
Identifier: HGNC group 1522
Parent terms: subgroup of Major spliceosome
Child terms with annotated genes: U1 small nuclear ribonucleoprotein (12)
